Set: PMC6062514-41523 2018 70 MOESM1 ESM.xlsx-Suppl Table S2 Pathways-GTF3A GTF3A
Species: Homo sapiens
Database: Enrichr library Rummagene transcription factors
Study: PMC6062514
Set type: gene sets mined from supplementary tables of open-access papers
Resource: https://rummagene.com/

Genes (15):
- CCND1 (cyclin D1)
- CCNE1 (cyclin E1)
- CDKN1A (cyclin dependent kinase inhibitor 1A)
- DNM1 (dynamin 1)
- E2F1 (E2F transcription factor 1)
- EIF4G1 (eukaryotic translation initiation factor 4 gamma 1)
- FANCE (FA complementation group E)
- FASLG (Fas ligand)
- HIF1A (hypoxia inducible factor 1 subunit alpha)
- IL6 (interleukin 6)
- JUN (Jun proto-oncogene, AP-1 transcription factor subunit)
- NFYA (nuclear transcription factor Y subunit alpha)
- RAC1 (Rac family small GTPase 1)
- RASGRF1 (Ras protein specific guanine nucleotide releasing factor 1)
- TRRAP (transformation/transcription domain associated protein)
